gga-miR-199-5p
Gallus gallus, miRDB v6.0

Method: targets predicted by MirTarget, scored from 50 to 100; a score above 80 is most likely real

Predicted targets, score 80 to 90 (70):
EIF5B, PLXNA2, RHBDD2, PODXL, PRKX, SLC35E1, ARHGAP39L, FER, ATP6V0C, CCBE1, SLC25A43, UBE2Z, NUDCD2, KATNB1, PCTP, HIPK2, TFCP2L1, TBPL1, RNF38, SUN1, L3MBTL3, GFOD2, NTNG1, ABCC5, TGFB2,
DNAJC24, FGD5, MAL2, AUTS2, GPR65, PRDM11, MGAT3, IRF4, TSPAN17, P2RY10, JAKMIP2, ZBTB20, DFNB59, TMEM27, KLHL29, TAOK1, LARGE1, CLCN3, CXCR4, GJC3, MINDY3, CACUL1, TUBD1, HECTD1, ZNF512B,
STON2, CASP18, WDR44, NPAS2, GAREM2, NSF, H6PD, LARP4, DDX47, ARHGAP12, FRMD3, MGAT4B, ISPD, FAM222B, FHDC1, HIF1A, MN1, PACC1, EVX2, ARPC5

Predicted targets, score 90 to 100 (44):
- FLRT3 (fibronectin leucine rich transmembrane protein 3)
- PDE10A (phosphodiesterase 10A)
- PPP1R13B (protein phosphatase 1 regulatory subunit 13B)
- ARHGAP21 (Rho GTPase activating protein 21)
- RAD23B (RAD23 homolog B, nucleotide excision repair protein)
- SLC24A3 (solute carrier family 24 member 3)
- CCDC88B (coiled-coil domain containing 88B)
- RASGRF2 (Ras protein specific guanine nucleotide releasing factor 2)
- ZBTB42 (zinc finger and BTB domain containing 42)
- WBP11 (WW domain binding protein 11)
- CCNJ (cyclin J)
- KIAA1958 (KIAA1958)
- ATP1B3 (ATPase Na+/K+ transporting subunit beta 3)
- DLC1 (DLC1 Rho GTPase activating protein)
- RASSF3 (Ras association domain family member 3)
- CCNL1 (cyclin L1)
- KANSL1L (KAT8 regulatory NSL complex subunit 1 like)
- YWHAQ (tyrosine 3-monooxygenase/tryptophan 5-monooxygenase activation protein theta)
- MFF (mitochondrial fission factor)
- MED28 (mediator complex subunit 28)
- EIF2S2 (eukaryotic translation initiation factor 2 subunit beta)
- SLC43A2 (solute carrier family 43 member 2)
- ADGRD1 (adhesion G protein-coupled receptor D1)
- USP31 (ubiquitin specific peptidase 31)
- AFTPH (aftiphilin)
- RALGAPA1 (Ral GTPase activating protein catalytic alpha subunit 1)
- ILDR2 (immunoglobulin-like domain containing receptor 2)
- SOS2 (SOS Ras/Rho guanine nucleotide exchange factor 2)
- NFIL3 (nuclear factor, interleukin 3 regulated)
- ECE1 (endothelin converting enzyme 1)
- PPP1R9A (protein phosphatase 1 regulatory subunit 9A)
- EDARADD (EDAR associated death domain)
- KCNK5 (potassium two pore domain channel subfamily K member 5)
- ARMC10 (armadillo repeat containing 10)
- PREX2 (phosphatidylinositol-3,4,5-trisphosphate dependent Rac exchange factor 2)
- TMEM135 (transmembrane protein 135)
- KPNA4 (karyopherin subunit alpha 4)
- ANK3 (ankyrin 3)
- HID1 (HID1 domain containing)
- CCNF (cyclin F)
- SULF1 (sulfatase 1)
- NCSTN (nicastrin)
- PAXBP1 (PAX3 and PAX7 binding protein 1)
- VPS26A (VPS26, retromer complex component A)

Transcript models since retired from RefSeq, score 80 or more (71):
XM_015296134, XM_015277700, XM_015285055, XM_015281921, XM_015285551, XM_015286311, XM_015281920, XM_015295865, XM_015296428, XM_015285550, XM_015283741, XM_015287841, XM_015285053, XM_015296430, XM_015286341, XM_015277444, XM_015286332, XM_015296128, XM_004942686, XM_015288066, XM_015288595, XM_015296429, XM_015288072, XM_015286329, XM_015275850,
XM_015277694, XM_015284134, XM_015284462, XM_015289435, XM_414415, XM_015287374, XM_003642990, XM_015277689, XM_015296424, XM_015301230, XM_015292024, XM_015288382, XM_015284133, XM_015287728, XM_015287383, XM_015288381, XM_001234746, XM_015287564, XM_015288384, XM_015286808, XM_423746, XM_015286315, XM_015296135, XM_015288379, XM_015283742,
XM_015293930, XM_015286159, NM_001031236, XM_015285054, XM_015285255, XM_004941906, XM_015288380, XM_015286320, XM_015284136, XM_015284135, XM_015272706, XM_015298162, XM_015296425, XM_015280698, XM_015286338, XM_015284132, XM_015296427, XM_015280212, XM_415769, XM_015296423, XM_415881
